isolated growth hormone deficiency
Homo sapiens, Alliance of Genome Resources disease annotations

A hypopituitarism characterized by abnormally low levels, absence or impaired function of growth hormone in the absence of abnormalities in other pituitary hormones.

Identifier: DOID:0060870
Synonyms: congenital IGHD; congenital isolated GH deficiency; congenital isolated growth hormone deficiency; familial isolated growth hormone deficiency; Growth Hormone Deficiency Dwarfism; Hypophysial Dwarf
Parent terms: is a Dwarfism; is a Endocrine Bone Diseases; is a hypopituitarism
Child terms with annotated genes: isolated growth hormone deficiency type II (5); isolated growth hormone deficiency type IA (3); isolated growth hormone deficiency type IB (2); isolated growth hormone deficiency type III (1); combined or isolated pituitary growth hormone deficiency 7 (1)
Evidence codes: IAGP association of genotype and phenotype; IEA electronic annotation; IEP expression pattern

Associated genes (12):
- IGFALS (insulin like growth factor binding protein acid labile subunit): implicated, IAGP PMID:23488611 | marker, IEP PMID:11248743
- TG (thyroglobulin): implicated via orthology, IEA based on Tg (Rno)
- CSH2 (chorionic somatomammotropin hormone 2): implicated via orthology, IEA based on Gh1 (Rno)
- GH2 (growth hormone 2): implicated via orthology, IEA based on Gh1 (Rno)
- CSH1 (chorionic somatomammotropin hormone 1): implicated via orthology, IEA based on Gh1 (Rno)
- GHSR (growth hormone secretagogue receptor): implicated, IAGP | marker via orthology, IEA based on Ghsr (Rno)
- SOX3 (SRY-box transcription factor 3): implicated, IAGP PMID:12428212
- GHR (growth hormone receptor): implicated, IAGP PMID:2813379; IAGP
- CSHL1 (chorionic somatomammotropin hormone like 1): implicated via orthology, IEA based on Gh1 (Rno)
- GH1 (growth hormone 1): implicated, IAGP PMID:27114065; IAGP PMID:9276733; IAGP | implicated via orthology, IEA based on Gh1 (Rno)
- SPAG17 (sperm associated antigen 17): implicated, IAGP PMID:19893584
- GHRHR (growth hormone releasing hormone receptor): implicated via orthology, IEA based on Ghrhr (Rno) | implicated, IAGP PMID:8528260

Further genes annotated to more specific terms (4):
BTK, DNA2, GHRH, RNPC3
